Organism: Gallus gallus
Source: miEAA, GO Annotations indirect mature

microRNAs (1):
gga-miR-2131-5p

microRNA set: response to hormone (GO:0009725)
